voltage-gated channel activity
Saccharomyces cerevisiae S288C, Gene Ontology annotations

Enables the transmembrane transfer of a solute by a channel whose open state is dependent on the voltage across the membrane in which it is embedded.

Identifier: GO:0022832
Parent terms: is a gated channel activity
Child terms with annotated genes: voltage-gated monoatomic ion channel activity (6)
Aspect: molecular function
Evidence codes: IDA direct assay

Genes annotated directly (1):
- MIM1 (Mim1p): enables, IDA (occurs in mitochondrial outer membrane) PMID:28916712

Complexes and other annotated entities (1):
- MIM mitochondrial import complex: enables, IDA (occurs in mitochondrial outer membrane) PMID:28916712

Further genes annotated to more specific terms (6):
TOK1, CCH1, POR1, POR2, YVC1, GEF1
